GO0072669 trna splicing ligase complex
Mus musculus, miEAA, miRWalk GO mature

microRNAs (3):
- mmu-miR-34b-5p
- mmu-miR-425-5p
- mmu-miR-181a-5p
